Organism: Drosophila melanogaster
Source: Alliance of Genome Resources disease annotations
Evidence codes: IEA electronic annotation

Associated genes (1):
- Prps (Phosphoribosyl pyrophosphate synthetase): implicated via orthology, IEA based on PRPS1 (Hsa), Prps1 (Mmu), prps1a (Dre), prps1b (Dre)

Disease: X-linked deafness 1
An X-linked nonsyndromic deafness characterized by congenital profound sensorineural hearing loss in males and mild to moderate high-frequency hearing loss in heterozygous females that has material basis in mutation in the PRPS1 gene on chromosome Xq22.3.
Identifier: DOID:0111739
Synonyms: DFN2; DFNX1; hearing loss, X-linked 1; X-linked deafness 2, sensorineural congenital
Parent terms: is a X-linked nonsyndromic deafness
